Organism: Pseudomonas aeruginosa PAO1
Source: Gene Ontology annotations
Aspect: molecular function
Evidence codes: IBA biological aspect of ancestor

Genes annotated directly (2):
- PA2990: enables, IBA
- PA2352: enables, IBA

GO term: glycerophosphocholine phosphodiesterase activity
Catalysis of the reaction: H2O + L-1-glycero-3-phosphocholine = glycerol-3-phosphate + choline.
Identifier: GO:0047389
Parent terms: is a phosphoric diester hydrolase activity
